autosomal recessive distal hereditary motor neuronopathy
Homo sapiens, Rat Genome Database disease ontology annotations

A spinal muscular atrophy that has material basis in autosomal recessive inheritance.

Identifier: DOID:0111197
Synonyms: autosomal recessive distal spinal muscular atrophy
Parent terms: is a autosomal recessive disease; is a spinal muscular atrophy
Child terms with annotated genes: autosomal recessive distal hereditary motor neuronopathy 6 (1); autosomal recessive distal hereditary motor neuronopathy 7 (1); autosomal recessive distal hereditary motor neuronopathy 8 (1); autosomal recessive distal hereditary motor neuronopathy 9 (1); autosomal recessive distal hereditary motor neuronopathy 10 (1); autosomal recessive distal hereditary motor neuronopathy 1 (1); autosomal recessive distal hereditary motor neuronopathy 2 (1); autosomal recessive distal hereditary motor neuronopathy 4 (2); autosomal recessive distal hereditary motor neuronopathy 5 (1); autosomal recessive distal hereditary motor neuronopathy 11 (1)
Evidence codes: IAGP association of genotype and phenotype

Genes annotated directly (1):
- VRK1 (VRK serine/threonine kinase 1): IAGP from ClinVar PMID:18414213

Further genes annotated to more specific terms (10):
- PLEKHG5 (pleckstrin homology and RhoGEF domain containing G5)
- SIGMAR1 (sigma receptor chaperone 1)
- IGHMBP2 (immunoglobulin mu DNA binding protein 2)
- VWA1 (von Willebrand factor A domain containing 1)
- RTN2 (reticulon 2)
- REEP1 (receptor accessory protein 1)
- COQ7 (coenzyme Q7, hydroxylase)
- DNAJB2 (DnaJ heat shock protein family (Hsp40) member B2)
- LOC126805598
- SORD (sorbitol dehydrogenase)
